TG(14:0/20:4(8Z,11Z,14Z,17Z)/22:5(4Z,7Z,10Z,13Z,16Z))
Homo sapiens, Harmonizome dataset HMDB Metabolites of Enzymes

Link: http://www.hmdb.ca/metabolites/HMDB42833
Set type: metabolite
Association: protein-metabolite associations by manual literature curation
Measurement: association by literature curation

Genes (34):
- APOA1 (apolipoprotein A1)
- APOA4 (apolipoprotein A4)
- APOA5 (apolipoprotein A5)
- APOB (apolipoprotein B)
- APOC3 (apolipoprotein C3)
- APOE (apolipoprotein E)
- CD36 (CD36 molecule (CD36 blood group))
- CEL (carboxyl ester lipase)
- CES1 (carboxylesterase 1)
- CETP (cholesteryl ester transfer protein)
- CPT1A (carnitine palmitoyltransferase 1A)
- CPT1B (carnitine palmitoyltransferase 1B)
- CPT2 (carnitine palmitoyltransferase 2)
- DGAT1 (diacylglycerol O-acyltransferase 1)
- DGAT2 (diacylglycerol O-acyltransferase 2)
- LIPA (lipase A, lysosomal acid type)
- LIPC (lipase C, hepatic type)
- LIPE (lipase E, hormone sensitive type)
- LIPF (lipase F, gastric type)
- LIPG (lipase G, endothelial type)
- LPL (lipoprotein lipase)
- MGLL (monoglyceride lipase)
- MOGAT1 (monoacylglycerol O-acyltransferase 1)
- MOGAT2 (monoacylglycerol O-acyltransferase 2)
- MOGAT3 (monoacylglycerol O-acyltransferase 3)
- MTTP (microsomal triglyceride transfer protein)
- P4HB (prolyl 4-hydroxylase subunit beta)
- PLB1 (phospholipase B1)
- PNLIP (pancreatic lipase)
- PNLIPRP1 (pancreatic lipase related protein 1)
- PNLIPRP2 (pancreatic lipase related protein 2 (gene/pseudogene))
- PNPLA3 (patatin like domain 3, 1-acylglycerol-3-phosphate O-acyltransferase)
- PNPLA4 (patatin like domain 4, phospholipase and triacylglycerol lipase)
- SLC27A1 (solute carrier family 27 member 1)
